Dementia
Homo sapiens, miEAA, MNDR precursor

microRNAs (550):
hsa-mir-184, hsa-mir-323b, hsa-mir-148b, hsa-mir-1302-7, hsa-mir-103a-2, hsa-mir-600, hsa-mir-193a, hsa-mir-513a-2, hsa-mir-1-1, hsa-mir-17, hsa-mir-33a, hsa-mir-7-1, hsa-mir-648, hsa-mir-532, hsa-mir-204, hsa-mir-1249, hsa-mir-19b-2, hsa-mir-3196, hsa-mir-27b, hsa-mir-142, hsa-mir-140, hsa-mir-548c, hsa-mir-516a-2, hsa-mir-378g, hsa-mir-144,
hsa-mir-381, hsa-mir-367, hsa-mir-1302-1, hsa-mir-1233-2, hsa-mir-1305, hsa-mir-16-2, hsa-mir-519b, hsa-mir-30c-1, hsa-mir-24-2, hsa-mir-320d-1, hsa-mir-369, hsa-mir-379, hsa-mir-515-2, hsa-mir-1266, hsa-mir-187, hsa-mir-561, hsa-mir-378h, hsa-mir-1297, hsa-mir-499a, hsa-mir-103b-2, hsa-mir-224, hsa-mir-545, hsa-mir-933, hsa-mir-1247, hsa-mir-300,
hsa-mir-361, hsa-mir-92a-1, hsa-mir-1285-2, hsa-mir-149, hsa-mir-32, hsa-mir-513b, hsa-mir-520f, hsa-mir-192, hsa-mir-329-2, hsa-mir-98, hsa-mir-1256, hsa-mir-147b, hsa-mir-1180, hsa-mir-625, hsa-mir-526a-2, hsa-let-7f-1, hsa-mir-548a-3, hsa-mir-1302-6, hsa-mir-181b-1, hsa-mir-449c, hsa-mir-590, hsa-mir-521-1, hsa-mir-325, hsa-mir-660, hsa-mir-20b,
hsa-mir-1302-8, hsa-mir-196a-2, hsa-mir-134, hsa-mir-624, hsa-mir-378d-1, hsa-mir-1915, hsa-mir-30b, hsa-mir-452, hsa-mir-1184-1, hsa-mir-520g, hsa-mir-642b, hsa-mir-519c, hsa-mir-510, hsa-mir-513a-1, hsa-mir-1290, hsa-mir-487a, hsa-mir-548a-1, hsa-mir-658, hsa-mir-873, hsa-mir-10b, hsa-mir-372, hsa-mir-202, hsa-let-7c, hsa-mir-323a, hsa-mir-1273c,
hsa-mir-1227, hsa-mir-194-2, hsa-mir-616, hsa-mir-744, hsa-mir-675, hsa-mir-363, hsa-mir-619, hsa-mir-302a, hsa-mir-450a-1, hsa-mir-15b, hsa-mir-646, hsa-mir-1301, hsa-mir-941-3, hsa-mir-599, hsa-mir-130b, hsa-mir-935, hsa-mir-449a, hsa-mir-26a-2, hsa-mir-105-2, hsa-mir-484, hsa-mir-1299, hsa-mir-181d, hsa-mir-93, hsa-mir-100, hsa-mir-525,
hsa-mir-146b, hsa-mir-373, hsa-mir-454, hsa-mir-2110, hsa-mir-301b, hsa-mir-483, hsa-mir-135b, hsa-mir-1469, hsa-mir-371a, hsa-mir-200c, hsa-mir-548d-1, hsa-mir-938, hsa-mir-526b, hsa-mir-647, hsa-mir-376c, hsa-mir-128-2, hsa-mir-1302-5, hsa-mir-217, hsa-mir-320e, hsa-mir-27a, hsa-mir-512-1, hsa-mir-593, hsa-mir-133a-2, hsa-mir-218-2, hsa-mir-328,
hsa-mir-518e, hsa-mir-216b, hsa-mir-577, hsa-mir-519a-1, hsa-mir-628, hsa-mir-489, hsa-mir-633, hsa-mir-592, hsa-mir-18b, hsa-mir-99a, hsa-mir-500b, hsa-mir-448, hsa-mir-544a, hsa-mir-760, hsa-mir-506, hsa-mir-495, hsa-mir-105-1, hsa-mir-329-1, hsa-mir-378b, hsa-mir-34a, hsa-mir-501, hsa-mir-516b-1, hsa-mir-330, hsa-mir-504, hsa-mir-431,
hsa-mir-627, hsa-mir-523, hsa-mir-570, hsa-mir-629, hsa-mir-711, hsa-mir-335, hsa-let-7b, hsa-mir-1229, hsa-mir-186, hsa-mir-1234, hsa-mir-1183, hsa-mir-183, hsa-mir-146a, hsa-mir-1293, hsa-mir-155, hsa-mir-527, hsa-mir-516b-2, hsa-mir-383, hsa-mir-214, hsa-mir-7-3, hsa-let-7a-2, hsa-mir-339, hsa-mir-129-2, hsa-mir-766, hsa-mir-486-1,
hsa-mir-507, hsa-mir-663b, hsa-mir-425, hsa-mir-1302-3, hsa-mir-1287, hsa-mir-215, hsa-mir-542, hsa-mir-205, hsa-mir-374a, hsa-mir-216a, hsa-mir-519a-2, hsa-mir-942, hsa-mir-515-1, hsa-mir-574, hsa-mir-9-2, hsa-mir-195, hsa-mir-564, hsa-mir-320c-1, hsa-mir-511, hsa-mir-608, hsa-mir-492, hsa-mir-143, hsa-mir-617, hsa-mir-550b-2, hsa-mir-1260a,
hsa-mir-337, hsa-mir-636, hsa-mir-3130-2, hsa-mir-718, hsa-mir-502, hsa-mir-221, hsa-mir-517a, hsa-mir-517c, hsa-mir-499b, hsa-mir-409, hsa-mir-181a-1, hsa-mir-944, hsa-mir-340, hsa-mir-33b, hsa-mir-378a, hsa-mir-301a, hsa-mir-490, hsa-mir-103b-1, hsa-mir-208a, hsa-mir-583, hsa-mir-376b, hsa-mir-127, hsa-mir-129-1, hsa-mir-654, hsa-mir-493,
hsa-mir-138-1, hsa-mir-141, hsa-mir-200b, hsa-mir-2355, hsa-mir-550b-1, hsa-mir-552, hsa-mir-1231, hsa-mir-135a-1, hsa-mir-1909, hsa-mir-96, hsa-mir-302c, hsa-mir-767, hsa-mir-101-1, hsa-mir-302e, hsa-mir-376a-1, hsa-mir-2861, hsa-mir-342, hsa-mir-548d-2, hsa-mir-874, hsa-mir-26a-1, hsa-mir-30a, hsa-mir-124-3, hsa-mir-668, hsa-mir-210, hsa-mir-10a,
hsa-mir-24-1, hsa-mir-424, hsa-mir-488, hsa-mir-211, hsa-mir-509-3, hsa-mir-518c, hsa-mir-106a, hsa-mir-196a-1, hsa-mir-92a-2, hsa-mir-3179-2, hsa-mir-630, hsa-mir-642a, hsa-mir-548a-2, hsa-mir-1245a, hsa-mir-190a, hsa-mir-223, hsa-mir-1322, hsa-mir-151a, hsa-mir-539, hsa-mir-663a, hsa-mir-1827, hsa-mir-595, hsa-mir-661, hsa-mir-302d, hsa-mir-557,
hsa-mir-302f, hsa-mir-212, hsa-mir-765, hsa-mir-196b, hsa-mir-548b, hsa-mir-519d, hsa-mir-9-1, hsa-mir-145, hsa-mir-610, hsa-mir-589, hsa-mir-518b, hsa-let-7a-3, hsa-mir-519e, hsa-mir-652, hsa-mir-569, hsa-mir-298, hsa-mir-365b, hsa-mir-199a-2, hsa-mir-637, hsa-mir-650, hsa-mir-758, hsa-mir-516a-1, hsa-mir-26b, hsa-mir-518f, hsa-mir-153-2,
hsa-mir-30d, hsa-mir-524, hsa-mir-598, hsa-mir-410, hsa-mir-378i, hsa-mir-635, hsa-mir-124-1, hsa-mir-153-1, hsa-mir-1303, hsa-mir-621, hsa-mir-632, hsa-mir-326, hsa-mir-370, hsa-mir-299, hsa-mir-1-2, hsa-mir-136, hsa-mir-15a, hsa-mir-520d, hsa-mir-671, hsa-mir-3186, hsa-mir-152, hsa-mir-150, hsa-mir-622, hsa-mir-551a, hsa-mir-1224,
hsa-mir-591, hsa-mir-1258, hsa-mir-19b-1, hsa-mir-575, hsa-mir-16-1, hsa-mir-411, hsa-mir-1302-4, hsa-mir-29b-1, hsa-mir-3940, hsa-mir-30c-2, hsa-let-7e, hsa-mir-659, hsa-mir-455, hsa-mir-139, hsa-mir-1246, hsa-mir-494, hsa-mir-518a-2, hsa-mir-611, hsa-mir-544b, hsa-mir-378f, hsa-mir-378e, hsa-mir-1181, hsa-mir-320b-2, hsa-mir-138-2, hsa-mir-520a,
hsa-mir-550a-1, hsa-mir-520b, hsa-mir-125a, hsa-mir-509-1, hsa-mir-433, hsa-mir-603, hsa-mir-151b, hsa-mir-182, hsa-mir-208b, hsa-mir-29c, hsa-mir-193b, hsa-mir-203a, hsa-mir-505, hsa-mir-423, hsa-mir-550a-2, hsa-mir-491, hsa-mir-3179-3, hsa-mir-432, hsa-mir-1236, hsa-mir-3163, hsa-mir-194-1, hsa-mir-1271, hsa-mir-508, hsa-mir-382, hsa-mir-31,
hsa-mir-4257, hsa-mir-21, hsa-mir-512-2, hsa-mir-3151, hsa-mir-550a-3, hsa-mir-377, hsa-mir-185, hsa-mir-345, hsa-mir-30e, hsa-mir-1179, hsa-mir-429, hsa-mir-497, hsa-mir-1471, hsa-let-7d, hsa-mir-1296, hsa-mir-421, hsa-mir-297, hsa-mir-451b, hsa-mir-526a-1, hsa-mir-34b, hsa-mir-602, hsa-mir-320c-2, hsa-mir-122, hsa-mir-582, hsa-mir-521-2,
hsa-mir-1323, hsa-mir-1228, hsa-mir-514a-3, hsa-mir-922, hsa-mir-9-3, hsa-mir-522, hsa-mir-188, hsa-mir-28, hsa-mir-3130-1, hsa-mir-23b, hsa-mir-128-1, hsa-mir-422a, hsa-mir-1207, hsa-mir-199b, hsa-mir-320b-1, hsa-mir-198, hsa-mir-181b-2, hsa-mir-132, hsa-mir-133a-1, hsa-mir-518a-1, hsa-mir-181c, hsa-mir-95, hsa-mir-640, hsa-mir-584, hsa-mir-941-4,
hsa-let-7f-2, hsa-let-7i, hsa-mir-29a, hsa-mir-362, hsa-mir-605, hsa-mir-200a, hsa-mir-19a, hsa-mir-450b, hsa-mir-99b, hsa-mir-4306, hsa-mir-7-2, hsa-mir-199a-1, hsa-mir-365a, hsa-mir-449b, hsa-mir-29b-2, hsa-mir-520c, hsa-mir-302b, hsa-mir-125b-1, hsa-mir-664a, hsa-mir-514a-2, hsa-mir-125b-2, hsa-mir-1233-1, hsa-mir-1286, hsa-mir-500a, hsa-mir-147a,
hsa-mir-376a-2, hsa-let-7a-1, hsa-mir-218-1, hsa-mir-572, hsa-mir-451a, hsa-mir-222, hsa-mir-941-1, hsa-mir-885, hsa-mir-612, hsa-mir-92b, hsa-mir-662, hsa-mir-320a, hsa-mir-190b, hsa-mir-23a, hsa-mir-378c, hsa-mir-520h, hsa-mir-191, hsa-mir-107, hsa-mir-3148, hsa-mir-320d-2, hsa-mir-20a, hsa-mir-655, hsa-mir-103a-1, hsa-mir-3179-1, hsa-mir-148a,
hsa-mir-509-2, hsa-mir-25, hsa-mir-503, hsa-mir-22, hsa-mir-338, hsa-mir-126, hsa-mir-657, hsa-mir-498, hsa-mir-1202, hsa-mir-520e, hsa-mir-154, hsa-mir-296, hsa-mir-135a-2, hsa-mir-18a, hsa-mir-106b, hsa-mir-130a, hsa-mir-197, hsa-mir-708, hsa-mir-769, hsa-mir-124-2, hsa-mir-596, hsa-mir-1972-1, hsa-mir-374b, hsa-mir-513c, hsa-mir-487b,
hsa-mir-1275, hsa-mir-514a-1, hsa-mir-638, hsa-mir-1285-1, hsa-mir-450a-2, hsa-mir-614, hsa-mir-346, hsa-mir-101-2, hsa-mir-181a-2, hsa-mir-601, hsa-mir-384, hsa-mir-324, hsa-mir-485, hsa-mir-133b, hsa-mir-641, hsa-mir-1245b, hsa-mir-567, hsa-let-7g, hsa-mir-378d-2, hsa-mir-615, hsa-mir-1302-2, hsa-mir-375, hsa-mir-34c, hsa-mir-571, hsa-mir-331
